Organism: Homo sapiens
Source: Enrichr library Rummagene signatures
Set type: gene sets mined from supplementary tables of open-access papers
Resource: https://rummagene.com/

Labelled down (77):
- PITPNB (phosphatidylinositol transfer protein beta)
- RCAN2 (regulator of calcineurin 2)
- NEDD8 (NEDD8 ubiquitin like modifier)
- MCF2 (MCF.2 cell line derived transforming sequence)
- PPP2CA (protein phosphatase 2 catalytic subunit alpha)
- AP2A2 (adaptor related protein complex 2 subunit alpha 2)
- PSMB7 (proteasome 20S subunit beta 7)
- ITPR1 (inositol 1,4,5-trisphosphate receptor type 1)
- VAPB (VAMP associated protein B and C)
- GRIA3 (glutamate ionotropic receptor AMPA type subunit 3)
- MAGED1 (MAGE family member D1)
- NDUFB6 (NADH:ubiquinone oxidoreductase subunit B6)
- SH3GL2 (SH3 domain containing GRB2 like 2, endophilin A1)
- PSMD2 (proteasome 26S subunit ubiquitin receptor, non-ATPase 2)
- ATP2B2 (ATPase plasma membrane Ca2+ transporting 2)
- KIF3C (kinesin family member 3C)
- HTR2A (5-hydroxytryptamine receptor 2A)
- IDH3A (isocitrate dehydrogenase (NAD(+)) 3 catalytic subunit alpha)
- PTN (pleiotrophin)
- PIK3R3 (phosphoinositide-3-kinase regulatory subunit 3)
- YWHAB (tyrosine 3-monooxygenase/tryptophan 5-monooxygenase activation protein beta)
- TBCC (tubulin folding cofactor C)
- ATP6V1E1 (ATPase H+ transporting V1 subunit E1)
- RAN (RAN, member RAS oncogene family)
- UQCRC2 (ubiquinol-cytochrome c reductase core protein 2)
- ENO2 (enolase 2)
- TOMM20 (translocase of outer mitochondrial membrane 20)
- GNB5 (G protein subunit beta 5)
- ARRB1 (arrestin beta 1)
- CAMK2G (calcium/calmodulin dependent protein kinase II gamma)
- XIAP (X-linked inhibitor of apoptosis)
- PSMD4 (proteasome 26S subunit ubiquitin receptor, non-ATPase 4)
- DNM1 (dynamin 1)
- SLC1A1 (solute carrier family 1 member 1)
- ATP2A2 (ATPase sarcoplasmic/endoplasmic reticulum Ca2+ transporting 2)
- SLC18A2 (solute carrier family 18 member A2)
- UBE2B (ubiquitin conjugating enzyme E2 B)
- SEC61A2 (SEC61 translocon subunit alpha 2)
- GNG3 (G protein subunit gamma 3)
- PRKCB (protein kinase C beta)
- ASS1 (argininosuccinate synthase 1)
- PRKACB (protein kinase cAMP-activated catalytic subunit beta)
- PFDN4 (prefoldin subunit 4)
- DDX42 (DEAD-box helicase 42)
- NME1 (NME/NM23 nucleoside diphosphate kinase 1)
- IDH3B (isocitrate dehydrogenase (NAD(+)) 3 non-catalytic subunit beta)
- CSNK1D (casein kinase 1 delta)
- PRKAR2B (protein kinase cAMP-dependent type II regulatory subunit beta)
- TUBB4B (tubulin beta 4B class IVb)
- ATP1B1 (ATPase Na+/K+ transporting subunit beta 1)
- YWHAH (tyrosine 3-monooxygenase/tryptophan 5-monooxygenase activation protein eta)
- PDE4D (phosphodiesterase 4D)
- EIF4G3 (eukaryotic translation initiation factor 4 gamma 3)
- ATP6V1B2 (ATPase H+ transporting V1 subunit B2)
- CCNH (cyclin H)
- RAP1GAP (RAP1 GTPase activating protein)
- PSMD14 (proteasome 26S subunit, non-ATPase 14)
- MAPK1 (mitogen-activated protein kinase 1)
- BIRC8 (baculoviral IAP repeat containing 8)
- CRMP1 (collapsin response mediator protein 1)
- GAPDH (glyceraldehyde-3-phosphate dehydrogenase)
- PSMB4 (proteasome 20S subunit beta 4)
- DCTN3 (dynactin subunit 3)
- ATP6V0E2 (ATPase H+ transporting V0 subunit e2)
- INPP4A (inositol polyphosphate-4-phosphatase type I A)
- SLC1A2 (solute carrier family 1 member 2)
- MAPK8 (mitogen-activated protein kinase 8)
- UQCRB (ubiquinol-cytochrome c reductase binding protein)
- ATP5F1A (ATP synthase F1 subunit alpha)
- TUBB (tubulin beta class I)
- PGK1 (phosphoglycerate kinase 1)
- OCRL (OCRL inositol polyphosphate-5-phosphatase)
- CLTC (clathrin heavy chain)
- GBE1 (1,4-alpha-glucan branching enzyme 1)
- GLS (glutaminase)
- ATP6V1H (ATPase H+ transporting V1 subunit H)
- CTNNA2 (catenin alpha 2)

Set: PMC7674452-41598 2020 76891 MOESM1 ESM.xlsx-Enrichment Down-Reg genes-Unnamed 7
Study: PMC7674452
